pyruvate carboxylase activity
Mus musculus, Gene Ontology annotations

Catalysis of the reaction: ATP + bicarbonate + pyruvate = ADP + 2 H+ + oxaloacetate + phosphate.

Identifier: GO:0004736
Parent terms: is a ligase activity, forming carbon-carbon bonds
Aspect: molecular function
Evidence codes: IBA biological aspect of ancestor; IEA electronic annotation; IMP mutant phenotype; ISO sequence orthology

Genes annotated directly (1):
- Pcx (pyruvate carboxylase): enables, IMP (part of gluconeogenesis) PMID:31006591; IMP PMID:31006591; IEA; IBA; 1 more
